Organism: Mus musculus
Source: Alliance of Genome Resources curated wild-type expression
Aspect: anatomical structure

Genes expressed here (10):
- Cited2 (Cbp/p300-interacting transactivator, with Glu/Asp-rich carboxy-terminal domain, 2): (TS14, RNA in situ) PMID:9533950
- Hoxb4 (homeobox B4): (TS17, RNA in situ) PMID:12736215; (TS17, immunohistochemistry) PMID:12736215
- Hoxb8 (homeobox B8): (TS14, knock-in reporter) PMID:11959827; (TS15, RNA in situ) PMID:14623233; 2 more
- Hoxb9 (homeobox B9): (TS15, RNA in situ) PMID:36041259
- Hoxc8 (homeobox C8): (TS15, RNA in situ) PMID:11311170
- Hoxd8 (homeobox D8): (TS15, RNA in situ) PMID:11311170
- Itga4 (integrin alpha 4): (TS14, RNA in situ) PMID:15366018
- Myf5 (myogenic factor 5): (TS15, immunohistochemistry) PMID:7929574; (TS17, immunohistochemistry) PMID:7929574
- Myl4 (myosin, light polypeptide 4): (TS15, RNA in situ) PMID:15366018
- Pax1 (paired box 1): (TS15, RNA in situ) PMID:7915533

Further genes annotated to more specific terms (3):
Myod1, Myf6, Myog

Structure: somite 12
Identifier: EMAPA:16316
Parent terms: is a trunk somite; part of trunk paraxial mesenchyme
Child terms with annotated genes: somite 12 dermomyotome (4)
